Organism: Homo sapiens
Source: ChEA3, ARCHS4 co-expression library
Content: the 300 genes whose expression follows the factor's most closely across public RNA-seq samples

Co-expressed genes (300):
ZNF703 FOXC1 HOXD13 CSNK1E AMOT MAZ ZNF768 HMX1 NR2F2 HOXA5 CDT1 ENTREP3 RPL36 FBRSL1 FOXD1 FBXL19 IRS4 HOXA11 HOXC4 IRF2BP1 SAMD11 SOX12 NT5DC2 HOXB6 HES4
RNF40 HOXD11 SCARF2 RPL41 ZNF598 SETD1A CDC42EP1 MTA1 NR2F1 UBE2S UBE2M FOXF2 WIZ CDKN2A MNX1 HOXB9 RPL31 FKBP10 SCAF1 PTMS LRP3 TPBG DVL1 ZNF777 NLGN2
HOXD10 ZNF282 PABPN1 HCFC1 RPS2 RNF187 SH3GL1 RPL36A MBD3 LMNB2 HNRNPUL1 ERF CDK16 CHERP RPLP1 DHFR H2AX ZNF358 ZDHHC8 PRRC2A SF3A2 RPL37A AKT1S1 PIK3R2 SYDE1
KHSRP IRAK1 KIF7 HES1 RPS15 MEX3D H1-10 MLLT1 CKAP4 CDC25A TBX1 BCORL1 SRCAP PRR12 AP3D1 ADAMTS1 ZNF629 SMO CHCHD10 SKI NRARP HOXC6 SCRIB ADGRA2 KDELR1
CHCHD3 PRRC2B U2AF2 RBM15B CBARP NFATC4 PKN3 CARM1 HOXD9 EEF2 FOXB1 KDM5C NBEAL1 PCGF2 RAC3 FZD2 TAOK2 BCOR RAI1 PTPRU RPL9 HEY1 ZNF865 LZTS2 CIMIP2A
CBX4 RPS4X ATN1 BRD2 HOXA10 ATF4 UBA1 HOXB8 DUS1L ATAD3A SSRP1 IER5L MSX1 B4GALT2 MTATP8P2 NID1 GIPC1 ISYNA1 MYBBP1A RPS17 TCOF1 BTBD2 GTF3C1 KPNB1 SMARCA4
TMEM256 CENPB HOXA3 KHDRBS1 HOXB3 SENP3 WLS MICALL1 CTDNEP1 SMAD6 GOLGA2P7 SLC2A4RG ZNF512B GLIS2 FNDC10 IGDCC3 TNRC18 SF3A1 RPL29 NKX2-5 SLC4A2 MEGF8 FBRS RPL6 ARHGDIA
SPEN SIX5 NACC1 TWIST1 MARK4 STRN4 HNRNPA0 ANKRD52 SLC25A10 COL6A1 KLHL15 ALYREF SELENON EPN1 DDX54 LAMB2 MARCKSL1 MIDN LLGL1 ADGRL1 HNRNPAB MARVELD1 ATP6V0C FZD8 GAS1
CYB5R3 IGF2BP1 VASN MXRA8 NCOR2 FGFRL1 PTK7 LMX1A RPL22 KCTD15 CEP170B PRKCSH EPHB2 ELOB HNRNPL HDLBP HOXC11 TOMM20 CLUH EN2 JAG2 KIRREL1 TNPO2 ABL1 CBX2
RPS19 MXRA7 SORBS3 CNOT12 PTPN23 MRC2 CD276 LOXL1 SERPINH1 TRIM28 TBC1D10B ADRA2C TMEM132C RANGAP1 SH3PXD2A POLRMT JUN PHLDA3 CUEDC1 CHPF NFIC UBALD1 PXDN POM121 KLF16
COL6A2 TOB2 ZNF580 SERBP1 ILF3 TIMP2 INTS1 P3H3 B2M NCLN NR2F6 PELP1 MAP7D1 HS3ST3A1 ARHGEF17 LRRC59 ZNF787 YBX1 CD248 MXD4 SLC7A1 CIC CD151 INCENP SLC27A4
MID1 SNRNP70 HOXA13 OBSL1 GPSM1 INO80E NELFB CDC42BPB PRPF8 MYO1C FOXP4 RPL39 PPP1R14B POM121C INPPL1 TMEM184B NOTCH3 APCDD1 KIF18B FAM171A2 ZIC5 ZC3H7B SAMD4B TWIST2 CASKIN2

Transcription factor: ZNF503 (zinc finger protein 503)
